Organism: Sus scrofa
Source: Gene Ontology annotations
Aspect: molecular function
Evidence codes: IBA biological aspect of ancestor; IEA electronic annotation

Genes annotated directly (3):
- MAG (myelin associated glycoprotein): enables, IEA
- PSAP (prosaposin): enables, IEA
- RTN4R (reticulon 4 receptor): enables, IBA; IEA

GO term: ganglioside GT1b binding
Binding to ganglioside GT1b.
Identifier: GO:1905576
Parent terms: is a carboxylic acid binding; is a ganglioside binding
